Organism: Homo sapiens
Source: miEAA, NPInter mature

microRNAs (9):
- hsa-miR-1298-5p
- hsa-miR-144-3p
- hsa-miR-149-3p
- hsa-miR-199a-5p
- hsa-miR-199b-5p
- hsa-miR-22-3p
- hsa-miR-330-3p
- hsa-miR-376a-3p
- hsa-miR-376b-3p

microRNA set: RP5-1125A11.1
